ZBED5 (zinc finger BED-type containing 5)
Homo sapiens, ChEA3 tissue library, ovary

Content: genes co-expressed with the factor in samples of this tissue

Co-expressed genes (300):
SETP9, LA16C-60G3.8, MTND1P29, SYT14P1, CTD-2593A12.4, RP11-457K10.2, RP11-351I21.7, RP3-437C15.1, OR5AP2, PTMAP6, ST13P20, KLHL38, RP11-795H16.2, RPL22P11, RP11-420H19.2, TRBV5-2, RP11-185N2.1, RDH8, SMIM8, RP11-266K4.1, CPQ, FAM90A22, MTX2, SDCBPP1, CTD-2013N17.1,
HMGB3P27, HSP90AB7P, TRBVA, RP11-271C24.3, ACMSD, ZRSR2P1, NMNAT1P5, AC006116.22, RPS6P2, FMO8P, RP11-687F6.4, DUSP11, RPL19P18, RP11-196I18.3, SNX25P1, NPHP1, ARHGAP42P4, AMER3, RP11-894J14.5, RPL5P14, BANF2, FRG2C, MTND5P28, NANOGP1, PRELID2,
HSPD1P9, DPPA2P4, HSPE1P10, PPP1R3C, AC006427.2, AS3MT, CTAGE9, AC005822.1, AC073264.10, RP11-357G3.2, RP11-334E6.2, RP11-2H8.4, RP5-1121H13.1, RP11-346M5.1, CTD-2012J19.1, NAT8, RP11-535M15.2, ITGB3BP, POC5, NMD3P1, RNF5P1, CCDC54, SLC24A2, AC005251.3, RP11-23J18.1,
CFAP418, STMN4, OR2A2, NPM1P6, SPATA6L, LTV1P1, TMEM132D, PAXIP1, GFAP, FAM184A, SP1, CHRND, DNAJC17, HLA-T, GOLGA2P3Y, EXOC1, PHKA1P1, RPL23AP81, CTA-313A17.3, BRAFP1, PDLIM1P4, SEPHS1P1, RP11-668G10.2, RBM44, LRRN4CL,
AC004945.1, RP11-690C23.5, FAM90A4P, FAM90A8, ZNF480, FAM90A14, FAM90A3, FAM90A18, FAM90A19, NUP85, TSLIG2, FAM90A13, RNPC3, FAM90A5, FAM90A16, FAM90A9, ALG1L6P, ACR, IFT56, TARS3, EDA, NDUFB5P1, FGF10, SLU7, DRC3,
FRG2, UBE2Q2P10, KLB, AKTIP, CCDC160, PCDHGB6, WDR70, NLRP8, NKAP, HLA-DRB6, RP5-1198O20.5, RP11-46A10.6, CASR, TMEM170A, CRMP1, ANGPTL1, ELOA3BP, RP11-989E6.11, ZNF121, EVC2, NDUFAF6, LEP, RP11-694O4.1, FAM86EP, TPH2,
GS1-124K5.2, GLP1R, ZNF630, EPC1, RP11-434D12.1, AC016691.2, ZNF736, KBTBD2, SLITRK1, LAMTOR3P2, IL12RB2, MTCO1P22, SLFN12L, FAM89A, TMEM167A, CBLB, POGLUT2P1, RP11-291L19.1, ORC2, LARP7, TPRXL, NR1D2, CD47, AC006014.7, RP11-211A18.2,
GGTLC3, S100PBP, EIF3M, PSPC1P1, ALG14, CNTN4, SYNJ2BP, P2RY8, BOD1L1, ZMYM1, RSPO1, RSPH1, GOLGA5, GOLPH3L, ENPP7P10, PABPC1P11, TMEM106B, RASSF9, SERBP1P6, ZNF611, STAG3L4, RP11-829H16.2, FAM151B, ZNF181, DTD2,
RHOXF1, ALOX15P2, RPL21P1, RYK, OR7E108P, UBE2Q2P16, SCRN3, TMEM9B, RPL7P54, ZNF559-ZNF177, PTPRZ1, ZYG11B, FER1L5, CLNS1A, PTMAP1, HIF3A, MRPS33, AC012512.1, CHD1, FAUP1, ZBED8L, AP003068.18, SPMIP8, OMA1, WI2-89927D4.1,
RP4-675G8.3, ZCRB1, ATG4A, PELI1, SYT9, ZBTB33, TMCC1, CRNKL1, SIN3A, RPL23AP87, BBIP1, SMIM11B, OR2V2, SLC28A2, TMEM100, BTLA, RPS21P4, TYRO3P, RP11-452D12.1, PAWRP1, OR7E10P, SLC16A14P1, DPH6, PPBP, SPAG16,
MTND5P32, GMFB, IGHV1OR21-1, SUMO1P4, FAM124B, CD86, TRHDE, RP11-404P21.8, RYKP1, THAP12, IGHVII-26-2, SLC68A2P, CTD-2575K13.6, RAP2C, KLRA1P, NOP14, P2RX4, STK32A, DTX3L, RSF1, MTAPP1, U2AF1L4, ZFP37, ELF2, LRRC19,
IFT57, LIN54, U2SURP, AP4S1, LILRA5, FAM53A, PTGDR2, GABRA4, MAGEL2, CTDSPL2, AC008984.6, CA2, ZNF37BP, SLC35A5, USP8, RP3-525L6.2, DCAF10, SIDT1, REDIC1, SLC25A46, ADAM32, AL590762.11, AP004289.1, AC004870.5, RP11-567M21.3
